Relations of Homo sapiens SSR4P1 in curated interaction databases, through Pathway Commons

SSR4P1 interacts with VIRMA (BioGRID) [PMID 29507755].